GO term: endoplasmic reticulum tubular network membrane
Species: Sus scrofa
Database: Gene Ontology annotations
Description: The membrane of the endoplasmic reticulum tubular network.
Identifier: GO:0098826
Parent terms: is a endoplasmic reticulum membrane; part of endoplasmic reticulum tubular network
Aspect: cellular component
Evidence codes: IEA electronic annotation

Genes annotated directly (5):
- ATL3 (atlastin GTPase 3): located in, IEA
- ATL2 (atlastin GTPase 2): is active in, IEA | located in, IEA
- ATL1 (atlastin GTPase 1): is active in, IEA
- RTN4 (reticulon 4): located in, IEA
- LNPK (lunapark, ER junction formation factor): located in, IEA
